# Cleft Palate

Organism: Homo sapiens
Source: Harmonizome dataset DisGeNET Gene-Disease Associations
Set type: disease
Association: gene-disease associations curated from genetic association studies
Measurement: genetic association by data aggregation from genome-wide association and other genetic association studies

An orofacial cleft characterized by a fissure of the soft and/or hard palate, due to faulty fusion of the two plates of the skull that form the hard palate. (Human Disease Ontology, DOID_674)

Genes (730):
AGRP, CXCR4, CRIPTO, MED12, CMSS1, EBP, POLR1C, PRH1, EPHX1, FGF3, ZNF469, ARID1B, DISP1, PDGFRB, SOX11, CEP41, TIGAR, BHMT2, PGK1, ARID3B, CEP55, FKTN, FOXC2, SOX2, POMT2,
GAL, KDM1A, TSR2, DOK7, EDNRA, CASK, IL10, RMC1, INPP5E, EIF2S3, RUNX1, GMNN, SMCHD1, PGAP2, NID1, IQSEC2, SYNJ2, NBN, TBX4, DCN, HAND2, MYMK, COL11A2, CLDN4, TMEM107,
NAT1, SRGN, DCC, RBM33, OCLN, CDH2, GAD1, DDX59, SMC1A, IL18, SPP1, AMER1, COL9A1, NEK1, BUB3, ATRNL1, GNB1, PTPN11, NECTIN1, SIX3, ZIC2, EPHB2, MTHFR, KRIT1, FAF1,
F5, PALB2, ARX, FGF2, KCNA1, POLR1D, TFAP2A, RIPPLY2, TUBB, RPS29, HDAC8, SPECC1L, DUSP22, EYA1, TPM1, FGF20, COMT, TNFRSF11B, SMARCE1, EPHA4, TACC3, B3GAT3, PDLIM3, RPL5, SLC10A7,
STAMBP, DLG1, RIC1, IFT88, REV3L, MT-ATP6, RPE65, SPINK1, PCNA, FOXF2, CCL27, KLHL4, MMP13, NAT2, PLXND1, RAB34, TBX6, MMP2, GATA3, COL25A1, CHN1, GOLGB1, INTU, COL9A2, LARGE1,
SCARF2, RET, SIM2, MTHFS, TGFA, BCL3, CTNNB1, HDAC2, MYH9, DLX1, BMP2, CALML3, PIEZO2, TAC3, MYF5, MYD88, PNKP, ARSD, FSBP, COTL1, ACTG2, MKNK2, POMT1, MNT, HAAO,
COL11A1, DMD, NEUROD2, OTX2, UBB, SIX2, ARHGAP29, MED25, GDF15, ATRX, WNT5A, POLR1A, TMCO4, SFI1, SETD5, IL17RD, CRISPLD2, NELFA, WNT4, TMEM216, HSPB2, CHRND, GLI1, FANCD2, ALPP,
SELENOI, PROK2, DHCR24, HSPB3, HDAC4, FGD1, INTS1, CSPP1, SHTN1, RB1, WDR35, CLPTM1, RAI1, GRHL3, ROCK1, KLF17, MMP3, DEPDC5, CDKN1C, IRF6, ABL1, SEMA3A, PDE6D, GJB2, CC2D2A,
CHRNA1, B9D1, BAD, WNT3A, PEX2, SIAH2, CDON, FLNA, KMT2A, SMARCA4, FGF16, KDM6A, RIPK4, CPLANE1, GABRB3, IL1RN, BMPER, ROR2, SLPI, CHD1, NRG1, VAX1, PAX7, WNT9B, TXNL4A,
CYRIA, RPL15, ATR, ITM2A, NOTCH2, GNRH1, RPL35, GDF3, TBX2, TACR3, YAP1, STN1, EPHB3, WASHC5, TGFBR1, DHCR7, RAPSN, PORCN, BHMT, TP63, CRP, KISS1, AHR, CALM1, CHST14,
CDH1, UVRAG, SH2B1, CHRNG, TBC1D24, EFTUD2, CILK1, HS6ST1, EVC2, NTN1, NME2, KIAA0586, CYP24A1, CDC45, STAT3, PHF8, MN1, SATB2, FOXH1, ITGAX, TRPV4, CIB1, MESP2, FANCI, PEX7,
TERT, FOXP1, LETM1, TMEM237, RARA, HNRNPK, SAG, CEP120, TRIP13, POU3F4, WDR1, LEP, MTRR, MTMR3, LRRC32, MRC1, CAMKMT, PIGQ, GNAI3, NPHP1, CANT1, FLRT3, DVL3, ARVCF, SOX9,
TMEM231, BRCA2, VIRMA, MBTPS2, RYK, CTLA4, RPL27, ANKRD11, FLNB, IL6, SMOC1, SAE1, SF3B4, SMAD3, ARID2, EXOC6B, RPGRIP1L, RECQL4, NXF2, SLC32A1, FAM20C, PRRX1, MKS1, FANCG, SMAD7,
PEX5, CASP3, SEC24C, EGF, SLX4, DLX5, TCTN2, TGFBR2, NEDD4L, FAM149B1, CHD7, GNAO1, NMNAT2, TWIST1, PQBP1, FAABTP, RAD51, BUB1, SUFU, SOX4, GSTT1, HYLS1, BRWD3, SNAI1, DLL3,
FTO, ZSWIM6, IGF2, RPS19, TBX22, CTBP1, CDKL5, RPS17, SMARCC2, MAP3K7, GSTK1, GREB1L, NSD2, PRSS35, WNT1, SMAD2, SCN2A, KIFBP, SHOC2, KAT6A, STK3, SOD1, PPP3CA, RPS28, PIGL,
FILIP1L, NME1, NUP107, NOS3, FGF7, GREM1, KAT6B, TMEM54, SLC25A21, F13A1, RAD54B, TTR, INPPL1, MAD2L2, GDF6, ARHGAP31, ATG16L1, TCTN3, XRCC2, IL1B, NXF3, UBE2T, RAD21, DEAF1, STOM,
TAPT1, ZNF385B, SHROOM3, CXCL8, SEPTIN9, SMS, PRKN, CAT, MAPK1, RAD51C, FGF1, KMT2D, ARNT2, CYP1A2, FLG, ATN1, GPC3, CRNKL1, EPG5, NIPBL, RAX, RPS7, STAC3, DCD, TMEM67,
JAG2, SC5D, VPS13B, ORC1, SNAP91, KIAA0753, COLEC11, DONSON, SLCO6A1, MMP1, MEOX1, NOTCH1, RPS15A, BRIP1, HESX1, CEP290, FBXW7, GJA1, CDKN1B, CD96, RPL35A, EIF4A3, SLC19A1, JMJD1C, TBX1,
FGF9, ALX1, ARCN1, MYH3, RUNX2, FGF8, KLF4, FGF10, FANCB, PAX9, RBP4, SPRY2, DLL1, SPAG9, KCNH1, FGFR2, CRKL, GPC4, CCDC141, RPL26, BCL2, SPARC, RBM8A, STXBP1, MTR,
TP53, COL8A1, FANCM, PTCH2, GATA1, RBFOX2, GAS1, GTPBP4, FLII, PDS5B, BNC2, JARID2, COL2A1, ATP6V1B2, WDPCP, GFAP, CYP26C1, CALM2, NECTIN4, BUB1B, ACSS2, SULT2A1, SOX10, NCOR1, ETS1,
HSPG2, KIF7, NHLH1, KCNJ2, CTNND1, GLI3, BRCA1, TBX15, DUSP6, ASXL1, VEGFA, NT5E, TBX3, TRRAP, IL17A, SEMA4D, MMRN1, AGER, GSTM1, SNRPB, BPNT2, CBFB, CPXCR1, RAP1A, OFD1,
NAT10, HSPA5, IGBP1, AMIGO2, MASP1, PHF6, KISS1R, NR2C2, MKKS, TTF2, DEFB1, HOXD13, LRMDA, UBL7, MSX1, ACTB, ALX3, NEB, RPS24, SHH, SON, C2CD3, CBS, AXIN2, SEMA3E,
DLX4, PTCH1, WNT10A, FANCL, F10, TCF7L2, DNAJC5, SLC2A9, CLK3, XYLT1, GNB1L, FANCF, DLX6, HES7, HOXA2, SOX3, SLC35D1, STX2, NAA25, SEPTIN10, LOXL3, SLC26A2, SIK1, EFNB1, LMX1B,
TRIM8, CSRP3, NSMF, LOC102724560, CTSL, PIF1, CEP57, SIX1, NODAL, MCTP2, SCT, HSPB1, SMARCB1, RAP1B, B3GALT6, B3GLCT, ESR1, RBM10, FOXE1, RPS27, FEZF1, TIMP2, SMC3, FANCA, TNS1,
RPS26, CALM3, ADM, KIF3A, CPLX1, PRDM5, GOSR2, TYMS, PRH2, ASRGL1, GLI2, TCOF1, MTOR, COLEC10, RFWD3, KLHL7, MTHFD1, MYOD1, UFD1, DHODH, TGFB3, TGFB2, ITGA8, PRMT1, MEGF10,
FANCC, OPALIN, RPGRIP1, PDGFRA, PDGFC, PSAT1, DPF2, GMPPB, CPO, CPOX, MEOX2, TBR1, FANCE, PHGDH, USP9X, MID1, MOK, FKRP, FGFR3, TKTL1, TGIF1, CD40LG, ADA2, BMP4, MYC,
ARID1A, SALL4, RARG, PROKR2, CHST3, PIGN, ABCA4, PIGO, MAPRE2, AMMECR1, TGFB1, EDN1, COL9A3, TNF, FGFRL1, AFP, SIX5, STAG2, ANOS1, NFASC, PAX3, LFNG, GNRHR, B9D2, SLC25A22,
EREG, KIF21A, ACBD5, CLPB, IL1A, PIGP, PLCB4, CHUK, MAFB, HIRA, CENPF, ESCO2, WNT3, WNT7A, KMT2C, ADAMTS20, PGR, OSR2, NUP88, RPS10, FRAS1, AHI1, CLPTM1L, ERCC4, FGFR1,
SPRY4, G6PC3, CKAP4, TINAGL1, FN1, BCR, ADAMTS9, RREB1, MUSK, TMCO1, RPL11, LEF1, WDR11, MED13L, IL2, MEIS2, CCDC22, MSX2, FZD4, MECP2, HUWE1, RPS23, SUMO1, ARTN, GP1BB,
TGDS, GSTP1, RPL18, FGF17, PGM1

Link: https://www.disgenet.org/browser/0/1/0/C0008925
